Gene set: Primary Hypercholesterolemia
Species: Homo sapiens
Database: Harmonizome dataset DisGeNET Gene-Disease Associations
Link: https://www.disgenet.org/browser/0/1/0/C0342879
Set type: disease
Association: gene-disease associations curated from genetic association studies
Measurement: genetic association by data aggregation from genome-wide association and other genetic association studies

Genes (7):
CETP, CYP3A4, IL6, LDLR, LPA, PCSK9, PON1
